Organism: Homo sapiens
Source: Harmonizome dataset DISEASES Text-mining Gene-Disease Association Evidence Scores
Set type: disease
Association: gene-disease associations from automated text-mining of biomedical literature
Measurement: association by text-mining

Genes (96):
CD4, TLR2, STK16, TNFRSF18, CD207, CXCL9, STYK1, SH2D1A, MRC1, GNPDA2, IL10, MSMO1, TNF, FN1, TLR4, GNLY, ITGAE, IL4, CXCL10, NELFCD, GNPDA1, CDIPT, ANXA7, HSPA4, POMC,
GIPC1, ANGPTL6, SERPINB6, GLO1, NBPF10, CD79A, CTLA4, THOP1, TPI1, CD86, HSPD1, TGFB1, CSF2, FOXP3, CCL3, MDH2, SERPINB8, CD209, MDH1, RETNLB, ENO3, NPTN, NOS2, MYD88, CCL22,
F11R, TSPO, EXO1, LY75, EEA1, CCL27, KLHL27, PRF1, TNFRSF1A, CCL24, RAPGEF1, LRBA, G6PD, CLEC4C, TBX21, DYNLT1, CAT, DCLK3, MGAT4C, ALOX5AP, GZMA, ALB, KRT16, SIK1, IL2,
CCL5, HPD, CLEC3A, CANX, CLEC2B, GSR, ARG1, CLEC10A, CR1, CD68, CALM3, CALM2, ITGB2, CALM1, TUBA1A, GAPDH, CTSA, HPX, SERPINA4, TLR1, TLR5

Gene list: paracoccidioidomycosis
A primary systemic mycosis that results_in systemic fungal infection located_in mucosa, located_in lymph nodes, located_in bone, located_in skin or located_in lungs, has_material_basis_in Paracoccidioides brasiliensis. (Human Disease Ontology, DOID_12662)
